Organism: Homo sapiens
Source: Gene Ontology annotations
Aspect: biological process
Evidence codes: IBA biological aspect of ancestor; IDA direct assay; IEA electronic annotation; IMP mutant phenotype

Genes annotated directly (6):
- UBE2L6 (ubiquitin conjugating enzyme E2 L6): involved in, IDA PMID:15131269; IBA
- UBE2E2 (ubiquitin conjugating enzyme E2 E2): involved in, IDA PMID:16428300; IBA
- UBA7 (ubiquitin like modifier activating enzyme 7): involved in, IDA PMID:16428300; IBA; IEA
- ISG15 (ISG15 ubiquitin like modifier): involved in, IDA PMID:16122702; IDA PMID:16407192; IDA PMID:21543490; IMP PMID:22859821; 3 more
- HERC5 (HECT and RLD domain containing E3 ubiquitin protein ligase 5): involved in, IDA PMID:16407192; IDA PMID:20308324; IBA
- UBE2E1 (ubiquitin conjugating enzyme E2 E1): involved in, IDA PMID:16428300; IBA

GO term: ISG15-protein conjugation
The covalent addition to a protein of ISG15, a ubiquitin-like protein.
Identifier: GO:0032020
Parent terms: is a protein modification by small protein conjugation
